Organism: Mus musculus (genes given as human orthologs)
Source: ChEA3, literature ChIP-seq library
Content: genes bound by the factor in one published ChIP-seq study

Putative targets (1840):
AARS2, ABCC4, ABCD4, ABHD11, ABHD14A, ABHD2, ABLIM1, ACBD4, ACKR3, ACKR4, ACOT1, ACP5, ACP6, ACSL6, ACSS1, ACTC1, ACTN1, ACTN4, ACTR1A, ACTR3B, ACTRT2, ACVR2A, ADAM17, ADAM19, ADAM1A,
ADAM5, ADAMTS6, ADAP1, ADAT2, ADCY2, ADGRB2, ADGRE5, ADGRG5, ADGRG6, ADGRL1, ADH7, ADIPOR2, ADNP, ADPGK, ADRA2A, AEBP1, AEN, AFG1L, AGA, AGAP3, AGER, AGFG2, AGO1, AGO2, AGPAT1,
AGPAT2, AGTRAP, AHCY, AHDC1, AK3, AKAP1, AKAP12, AKTIP, ALCAM, ALDH1L2, ALG13, ALMS1, ALX1, AMACR, AMD1, AMD1P2, AMOTL2, AMT, ANK3, ANKRD1, ANKRD10, ANKRD44, ANKRD52, ANKRD6, ANO6,
ANP32A, ANXA5, ANXA6, AOC2, AOC3, AP1S1, AP3B2, AP3S1, APBA1, APH1A, APOA2, APOBEC1, APRT, AQP11, ARCN1, ARHGAP17, ARHGAP21, ARHGAP24, ARHGAP28, ARHGAP33, ARHGAP45, ARHGAP8, ARID1A, ARID3B, ARID5B,
ARL13B, ARL2, ARL5C, ARL6IP5, ARMC10, ARMCX1, ARNT, ARRDC5, ARSA, ASAH1, ASB1, ASB8, ASCL2, ASIC4, ASNS, ASPM, ASTE1, ASTN1, ASXL1, ATCAY, ATF3, ATG10, ATG12, ATL2, ATOH8,
ATP10D, ATP2B2, ATP6V0A1, ATP6V1A, ATP6V1C2, ATP6V1F, ATP8A1, ATXN1, ATXN2, ATXN7L2, ATXN7L3, AURKA, AXIN2, B3GNT4, B3GNT7, B4GALT1, B4GALT6, BACH1, BAHCC1, BAIAP2, BANP, BARD1, BASP1, BAZ2B, BCAR3,
BCAS2, BCAT1, BCAT2, BCL11A, BCL2L1, BCL2L11, BCL2L14, BCL6, BCL7C, BCS1L, BDNF, BHLHE40, BICRA, BLOC1S3, BMAL1, BMF, BMI1, BMP4, BMP8A, BMPR1B, BPHL, BRCA1, BRDT, BRWD1, BTLA,
BTN2A2, BUB1, C12orf57, C1QTNF9, CACHD1, CACNA2D1, CAD, CADM3, CALCA, CALM1, CALY, CAMK2B, CAMK2N1, CAMKV, CAPN15, CAPNS1, CAPRIN1, CAPZB, CARD10, CARS1, CASP1, CASP3, CASQ2, CAST, CBFB,
CBL, CBLN1, CBX1, CBX5, CBX7, CBY1, CC2D1B, CCDC38, CCDC85A, CCHCR1, CCN1, CCN2, CCNB3, CCND2, CCND3, CCNI, CCNJL, CCR9, CCT8, CD200R1, CD24, CD2AP, CD38, CD4, CD47,
CD63, CDC14A, CDC14B, CDC20, CDC42EP1, CDC42EP3, CDC42EP4, CDC42SE1, CDCA3, CDCA7, CDH1, CDH13, CDH3, CDH6, CDK11B, CDK12, CDK19, CDK4, CDK5R2, CDKN1C, CDSN, CDX1, CDX2, CDX4, CDYL,
CEBPA, CENPL, CENPM, CEP112, CEPT1, CERKL, CFAP100, CFP, CGA, CHD2, CHD3, CHD7, CHEK2, CHMP5, CHRNA5, CHST2, CIB2, CIC, CIDEA, CIRBP, CITED2, CKMT1A, CLCN2, CLCN5, CLDN14,
CLDN19, CLDN3, CLDN4, CLDN6, CLDN7, CLEC2D, CLIP3, CLTC, CMAS, CMKLR2, CNGA1, CNGA3, CNGA4, CNN3, CNNM2, CNOT10, COL13A1, COL18A1, COL8A2, COMMD3, COMMD7, COMP, COQ10A, COQ2, CORO2B,
CORO6, CORT, COX5B, COX6B2, CPZ, CRB3, CREB3, CREBL2, CRELD1, CRIP2, CRIPTO, CRISPLD1, CRMP1, CROCC, CRTAC1, CRYGD, CRYZL1, CSMD1, CSNK1A1, CSNK1E, CSPP1, CSRNP1, CSRP1, CST3, CTDSP2,
CTF1, CUEDC2, CWF19L2, CXCL12, CXXC4, CXXC5, CYB5R1, CYB5R4, CYP39A1, CYSLTR1, DAB1, DAB2IP, DACH1, DACT1, DACT2, DAG1, DAP, DARS2, DBF4, DCC, DCLK1, DCLRE1B, DCTN2, DCUN1D3, DDAH1,
DDC, DDIT3, DDIT4, DDIT4L, DDX17, DDX20, DDX24, DDX42, DECR1, DECR2, DEDD, DEFB1, DENND2B, DENND2C, DEPTOR, DET1, DGKB, DGKE, DHDH, DHRS3, DHX32, DHX38, DHX9, DIDO1, DIP2B,
DIS3, DKK1, DKK4, DLC1, DLGAP2, DLGAP3, DLK2, DLL1, DLL4, DLX6, DMC1, DMKN, DMTN, DMXL1, DNAJB6, DNAJC3, DNAJC6, DNMT3A, DNMT3B, DNTT, DOCK11, DOCK5, DPF3, DPM1, DPP6,
DPPA2, DPPA3, DPPA4, DPPA5, DRAM2, DRC8, DROSHA, DST, DUSP1, DUSP12, DUSP16, DUSP4, DUSP6, DVL2, DYNLL1, DYRK3, DZIP1, E2F1, E2F6, EBF2, EBF3, ECHDC2, EDN1, EEF2K, EGLN2,
EGLN3, EHF, EIF1, EIF2B4, EIF4A2, ELAVL2, ELF1, ELK4, ELL2, ELMO1, ELOC, ELOVL6, EMB, EMC6, EML4, EMX2, ENAH, ENO1, ENOPH1, ENPP2, ENPP3, EOMES, EPB41L3, EPC1, EPC2,
EPHA1, EPHA2, EPHA3, EPHA4, EPHB4, EPHX2, EPHX3, EPN2, ERAS, ERBB4, ESRP1, ESRP2, ETV1, ETV4, ETV5, ETV6, EVC2, EVX1, EXT1, EYA1, EZH1, EZH2, F2RL1, FABP3, FAM110D,
FAM120C, FANCC, FANCG, FARP1, FBLIM1, FBXL13, FBXO15, FBXO27, FBXO36, FBXO40, FBXO5, FEM1B, FGD1, FGD4, FGD5, FGF10, FGF20, FGF5, FGFBP1, FGFR1, FGFR2, FHIT, FIGNL1, FIP1L1, FKBP4,
FKBP7, FLI1, FLNB, FLRT3, FMN1, FN1, FNBP1, FNDC7, FOLH1, FOS, FOSL2, FOXA2, FOXB1, FOXD3, FOXD4, FOXE1, FOXH1, FOXN3, FOXO6, FOXP1, FRAT2, FRMD4B, FRMD6, FRRS1, FRYL,
FRZB, FSCN1, FSTL1, FTSJ3, FUBP3, FUNDC1, FUT2, FUT8, FUT9, FYRD1, FZD10, FZD2, FZD7, FZD8, G6PC2, GABPB2, GABRB2, GABRP, GAD2, GADD45G, GALNT1, GAS1, GAS6, GATA6, GBP1,
GBP5, GBX2, GCLM, GCNT2, GDF3, GDI2, GEMIN7, GFPT2, GGT1, GIGYF2, GIMAP4, GIP, GJA1, GJB3, GJB4, GJB5, GJC1, GLI1, GLRA2, GLRX2, GLUL, GNA13, GNA14, GNAI1, GNAT1,
GNG13, GNG2, GPA33, GPATCH1, GPC4, GPC6, GPD2, GPKOW, GPN1, GPR137, GPR150, GPR180, GPR19, GPR21, GPRC5A, GPRC5C, GPX4, GRAMD1A, GRAMD2B, GRAP2, GRHL2, GRHL3, GRIA2, GRIA3, GRIK4,
GRK4, GRM4, GRM6, GRM8, GRSF1, GSC, GSE1, GSTA4, GSX1, GTF2B, GTF2E2, GTF2IRD2, GTF3A, GTPBP1, GZF1, H1-1, H1-2, H1-5, H2AC20, H2AC21, H2AC4, H2AX, H2BC15, H2BC21, H2BC3,
H2BC6, H2BC7, H3C1, H3C11, H3C2, H3C3, H4C1, H4C11, H4C12, H4C4, H6PD, HABP4, HACL2, HAS3, HASPIN, HAX1, HBS1L, HCK, HDAC1, HDAC7, HDGFL1, HDLBP, HECTD3, HECW1, HEG1,
HEMGN, HES1, HES3, HES5, HEXA, HEXB, HEXIM2, HGD, HHIP, HINFP, HIRIP3, HIVEP1, HIVEP2, HIVEP3, HK1, HK2, HLF, HMG20B, HMGA2, HMGCR, HNRNPD, HNRNPDL, HNRNPF, HNRNPH1, HNRNPLL,
HNRNPU, HORMAD2, HOXA10, HOXA11, HOXA3, HOXA5, HOXA7, HOXA9, HOXB1, HOXB13, HOXB2, HOXB3, HOXB4, HOXB6, HOXB7, HOXB8, HOXC11, HOXC12, HOXC4, HOXC5, HOXC6, HOXC9, HOXD10, HOXD11, HOXD12,
HOXD3, HOXD4, HOXD9, HS3ST3A1, HS6ST1, HS6ST2, HSD17B10, HSD17B11, HSP90AA1, HSP90AB1, HSPA2, HSPB1, HSPB8, HTR1B, HVCN1, HYAL1, HYAL3, IAPP, IARS2, ICMT, ID1, ID3, IER3, IER5L, IFIH1,
IFITM1, IFITM2, IFITM3, IFITM5, IGF1, IGF2, IGF2BP1, IGF2BP2, IGF2BP3, IGFBP2, IGFBPL1, IL10, IL17RD, IL1A, IL1R1, IL20RA, IL23A, IL23R, IL2RG, IL6ST, INO80, INPP5D, INPPL1, INSM1, INVS,
IQCK, IQGAP1, IQGAP3, IRAG2, IREB2, IRGM, IRS2, IRX2, IRX4, ISLR2, ITGA1, ITGA9, ITGB3, ITGB6, ITGB8, ITK, ITPK1, ITPKA, JADE1, JADE2, JAG1, JAKMIP1, JAM2, JAM3, JARID2,
JOSD1, JUN, KANK1, KAT2A, KAT7, KBTBD8, KCMF1, KCNG3, KCNH7, KCNJ5, KCNK1, KCNMB2, KCTD2, KCTD3, KCTD8, KDM2B, KDM3A, KDM3B, KDM4C, KDM6B, KHDRBS1, KIF11, KIF18A, KIF20B, KIF21A,
KIF3A, KIF5A, KIFC3, KIRREL2, KIRREL3, KIT, KLF12, KLF13, KLF2, KLF8, KLF9, KLHDC7A, KLHDC8B, KLHL2, KLHL21, KLHL26, KLHL32, KLHL34, KLHL5, KMO, KNCN, KPNB1, KRT12, KRT40, KRT8,
KRT9, KRTAP13-1, KRTAP3-3, KRTDAP, L1TD1, L3MBTL2, LACTB2, LAMA1, LAMA5, LAMC2, LAMC3, LARP7, LATS2, LBX1, LBX2, LCOR, LDB1, LDHAL6B, LDHB, LEF1, LEFTY1, LEFTY2, LETMD1, LHX4, LIMA1,
LIN28A, LIPH, LLGL2, LMBRD2, LMNA, LMO3, LMO4, LNX2, LONRF1, LONRF2, LPAR4, LPAR6, LPIN1, LPP, LRCH4, LRIG3, LRP1, LRPAP1, LRR1, LRRC2, LRRC45, LRRN2, LRRTM3, LTBP4, LUZP1,
LY6E, LY6G6D, LY6G6E, LYRM1, LYSMD3, M6PR, MACO1, MAD1L1, MAD2L2, MAFA, MAFB, MAGED2, MAGI1, MAK16, MAML1, MAP3K8, MAP4K3, MAP4K4, MAP7D1, MAPK4, MAPKAP1, MARCKS, MAX, MBD6, MBTD1,
MBTPS2, MCAM, MCC, MCF2, MCF2L, MCL1, MCM2, MDFIC, MDK, MDM4, MECOM, MED12, MED19, MED29, MED7, MEF2C, MEF2D, MEGF9, MEIS1, MEOX2, MESD, MESP1, METTL15, MFGE8, MGAT3,
MGAT4A, MGAT4C, MGAT5B, MGRN1, MGST3, MID1, MIDN, MKKS, MKNK1, MKRN1, MLH3, MLLT10, MLLT11, MLLT3, MLLT6, MMP11, MNT, MNX1, MOAP1, MOB3B, MOB4, MOBP, MOCOS, MOG, MON2,
MOSPD3, MPEG1, MPP2, MREG, MRM1, MRM2, MRPL36, MRTFA, MS4A10, MSGN1, MSH6, MSX1, MSX2, MT1A, MT2A, MTA3, MTF1, MTHFD1L, MTHFR, MTMR11, MTNR1A, MTRF1L, MTSS1, MTUS1, MUC1,
MXI1, MYBL2, MYBPH, MYC, MYCN, MYD88, MYF5, MYH9, MYL7, MYO3B, N4BP2, NAA50, NAA80, NAB2, NACC2, NALF2, NANOG, NANOS3, NAP1L1, NASP, NAV1, NBR1, NCAM1, NCAPG2, NCK2,
NCOA5, NCOR2, NDC1, NDRG4, NDST1, NDUFB4, NDUFS6, NECTIN2, NEDD9, NEFL, NEK2, NEK5, NES, NEUROD1, NEUROG1, NEUROG2, NFATC3, NFE2L2, NFIB, NFKBIA, NHERF1, NHLH2, NHSL1, NIBAN1, NID2,
NIN, NINJ2, NIPAL1, NKIRAS2, NKX1-2, NKX2-2, NKX3-2, NKX6-1, NLGN3, NLRC4, NME4, NODAL, NOG, NOL9, NOLC1, NOS1, NOTCH1, NOTCH4, NPR3, NPTX2, NPY, NQO2, NR0B1, NR2E1, NR2F1,
NR2F2, NR4A1, NR4A2, NR4A3, NR6A1, NRARP, NRF1, NRIP1, NRSN1, NRXN2, NSD3, NSG2, NSMAF, NSUN4, NT5E, NTN1, NUAK1, NUCKS1, NUDT1, NUDT19, NUDT3, NUFIP2, NUP153, NUP210, NXPH3,
OAS2, OCIAD2, OCRL, OGA, OGT, OLFML2A, OLIG2, OLR1, ONECUT1, OPN1SW, ORMDL3, OSBPL11, OSBPL1A, OSBPL3, OSBPL6, OSM, OSR2, OSTF1, OTOP1, OTOP3, OTP, OTUD5, OTUD7A, OTUD7B, OTX1,
OTX2, P2RY12, P2RY2, P4HA3, PABPC1, PAFAH1B3, PAFAH2, PAG1, PALM2AKAP2, PAN2, PANK4, PARP1, PATJ, PATZ1, PAX2, PAX6, PAX7, PAX9, PCBP4, PCCB, PCDH8, PCDHB1, PCDHGA11, PCDHGA9, PCDHGB5,
PCDHGC3, PCDHGC4, PCDHGC5, PCGF1, PCOLCE2, PCYOX1L, PCYT1B, PDCD7, PDCL2, PDE1A, PDE4DIP, PDE7A, PDE8A, PDE8B, PDGFA, PDGFC, PDGFRB, PDGFRL, PDHA2, PDHB, PDK1, PDK4, PDLIM1, PDPK1, PDPN,
PDYN, PECAM1, PEF1, PEG10, PELP1, PEX11A, PEX13, PEX14, PEX3, PFKP, PGA5, PGAP6, PGGHG, PGM3, PHACTR1, PHACTR3, PHC1, PHF12, PHF13, PHF23, PHIP, PHLDB2, PHPT1, PHTF2, PIGA,
PIGG, PIK3C2A, PIK3CB, PIK3CD, PIM1, PIP4K2A, PIP5K1A, PIPOX, PITPNC1, PITX2, PKD2, PKIA, PKM, PKMYT1, PKN2, PKNOX1, PLA2G1B, PLA2G2A, PLA2G5, PLAC1, PLCG2, PLEKHA1, PLEKHA3, PLEKHA7, PLEKHG2,
PLEKHG3, PLIN2, PLIN3, PLK3, PLLP, PLPP3, PLPP4, PLSCR1, PLTP, PLXNA2, PMP2, PNPLA3, PODXL, POFUT3, POLR1D, POLR2H, POP5, PORCN, POU2F1, POU2F3, POU5F1, POU6F1, PPHLN1, PPIP5K1, PPME1,
PPP1CB, PPP1R15B, PPP1R16A, PPP1R9A, PPP2R2B, PPP2R5E, PPP6R3, PPT1, PPT2, PRAP1, PRCC, PRCP, PRDM14, PRDM6, PRIM2, PRKAB2, PRKACB, PRKAR2A, PRKCA, PRKN, PRMT8, PROS1, PROX1, PRR11, PRR13,
PRR15L, PRRG4, PRRT1, PRSS16, PRSS30P, PRSS50, PRTG, PRX, PSMB4, PSMB7, PSMD5, PTCH1, PTGFRN, PTGS1, PTK7, PTMA, PTP4A2, PTPN12, PTPN13, PTPN2, PTPN4, PTPN6, PTPRD, PTPRT, PTPRZ1,
PURA, PYCR1, RAB11FIP2, RAB11FIP5, RAB30, RAB34, RAB38, RAB4A, RAB4B, RABGAP1L, RAD51AP1, RAF1, RAI14, RALGPS2, RANBP10, RAP1B, RAPGEF3, RAPGEF5, RARG, RASAL2, RASL11B, RASSF3, RAX, RBBP4, RBBP5,
RBBP7, RBFOX2, RBM14, RBM4, RBPJ, RCAN2, RCAN3, RCC1L, RCC2, RCN1, RDX, REEP3, REG3G, RERG, REST, RFC5, RFFL, RFX3, RFX4, RGMA, RGMB, RGS12, RHD, RHEB, RHEBL1,
RHOA, RHOBTB2, RHOF, RHOU, RHPN2, RIC8B, RIF1, RIGI, RLF, RLIM, RNF135, RNF139, RNF144B, RNF182, RNF32, RNF44, RNF5, RNMT, ROBO1, ROR1, RPAP1, RPE, RPF2, RPIA, RPL23A,
RPL3, RPRM, RPS19, RPS23, RPS26, RPS29, RPS6KA3, RPS6KA4, RRAGD, RREB1, RTN4, RTP4, RUNX1, RUSC2, RXRG, RYBP, S100A10, S100A11, S1PR2, S1PR3, SAA3P, SAA4, SALL3, SALL4, SAMM50,
SARS1, SASH1, SATB1, SAXO6, SBK1, SCAMP1, SCFD2, SCGB3A1, SCGN, SCHIP1, SCN1A, SCN2B, SCN3A, SCOC, SCTR, SDC4, SDHA, SDHB, SEC24A, SEC61G, SEMA4B, SEMA5B, SEMA6C, SEPHS2, SERPINC1,
SERPINH1, SESN3, SET, SEZ6, SF3B1, SFRP1, SFXN1, SGK1, SGMS1, SGPP2, SH2B1, SH3BP4, SH3KBP1, SH3TC1, SHC3, SHC4, SHF, SHH, SHROOM3, SINHCAF, SIPA1L1, SIRPA, SIX4, SKAP2, SKIL,
SLC12A6, SLC12A8, SLC15A1, SLC15A4, SLC16A12, SLC16A6, SLC16A9, SLC19A3, SLC1A3, SLC1A5, SLC22A7, SLC23A2, SLC25A12, SLC25A14, SLC25A21, SLC25A23, SLC25A27, SLC25A28, SLC25A36, SLC25A40, SLC26A5, SLC27A2, SLC29A1, SLC2A1, SLC2A12,
SLC2A3, SLC30A2, SLC34A3, SLC35B4, SLC35F2, SLC37A1, SLC38A4, SLC39A14, SLC39A8, SLC3A2, SLC43A1, SLC43A2, SLC44A3, SLC45A3, SLC45A4, SLC4A11, SLC4A3, SLC5A1, SLC5A11, SLC5A6, SLC67A1, SLC6A15, SLC6A7, SLC6A9, SLC7A3,
SLC7A7, SLC7A9, SLC9A2, SLC9A8, SLC9A9, SLCO2A1, SLCO5A1, SLPI, SMAD3, SMAD7, SMAP2, SMARCA2, SMARCAL1, SMARCD1, SMARCD2, SMC6, SMCR8, SMG5, SMG7, SMPD4, SMS, SMYD2, SNAI1, SNAI3, SNAPC3,
SNPH, SNRPN, SNURF, SNX1, SNX10, SNX13, SNX15, SNX16, SNX17, SNX24, SNX5, SOAT1, SOCS2, SOCS3, SORBS1, SOS1, SOX11, SOX12, SOX2, SOX30, SOX6, SP1, SP3, SP8, SP9,
SPACA5, SPAG9, SPARC, SPARCL1, SPATS1, SPC24, SPIC, SPIN1, SPIRE1, SPIRE2, SPP1, SPPL3, SPRED1, SPRED2, SPRY1, SPRY2, SPRY4, SPSB2, SPTLC2, SRC, SRCIN1, SRGAP3, SRMS, SRRM1, SRSF3,
SSBP3, SSPOP, ST6GAL1, ST8SIA1, STAC2, STAT1, STAT4, STK35, STK38L, STK39, STK40, STMN1, STMN2, STMN3, STRA6, STYXL2, SUFU, SULF1, SULF2, SUN2, SUPV3L1, SUSD4, SYNCRIP, SYNGR1, SYNM,
SYPL1, SYPL2, SYVN1, TAF1, TAF4, TAF8, TAGLN3, TAL1, TAL2, TAS1R1, TAT, TAX1BP3, TBC1D1, TBC1D13, TBC1D15, TBC1D25, TBC1D9, TBL1X, TBL1XR1, TBX18, TBX20, TBX3, TBX4, TCAM1P, TCAP,
TCEA1, TCEA3, TCEAL8, TCERG1, TCF15, TCF3, TCF4, TCF7, TCF7L2, TCL1A, TDH, TDRD3, TEC, TECTA, TENM4, TEX14, TEX264, TFDP1, TFPI, TFRC, TGDS, TGFBI, TGFBR3, TGIF2, TGM2,
TGM3, THAP12, THAP2, THBS2, THOC1, THOC6, THSD4, THTPA, THUMPD3, TICAM2, TIGD2, TIGD4, TIMD4, TIMP4, TIPARP, TKTL2, TLE1, TLE3, TLL2, TLNRD1, TLX1, TM2D2, TM9SF3, TMBIM1, TMC5,
TMC6, TMC8, TMEFF1, TMEM106A, TMEM108, TMEM140, TMEM145, TMEM51, TMEM53, TMEM59, TMEM60, TMEM63A, TMEM67, TMEM74, TMEM79, TMEM87B, TMEM9, TMOD3, TMSB10, TMSB4X, TMTC3, TMUB1, TMX4, TNFAIP3, TNFAIP6,
TNFRSF12A, TNFRSF19, TNFRSF1B, TNIP1, TNK2, TNN, TNRC6B, TNRC6C, TNS3, TOB2, TOMM40L, TOP3A, TP53, TPBG, TPD52, TPK1, TPM3, TPM4, TPRA1, TRAPPC3, TRAPPC6A, TRERF1, TRH, TRIAP1, TRIB2,
TRIB3, TRIM16, TRIM2, TRIM25, TRIM28, TRIM36, TRIM62, TRIM66, TRIM71, TRIM8, TRIP12, TRIT1, TRPM1, TRPS1, TSHZ2, TSKU, TSLIG1, TSNAXIP1, TSPAN15, TSPAN9, TTC24, TTC7A, TTC9B, TTF1, TTN,
TTYH1, TUBA1A, TUBB2B, TUBG2, TVP23B, TWSG1, TXNL4B, TYRO3, UACA, UBA3, UBAP2, UBB, UBE2K, UBE2V2, UBE4A, UBL3, UBR5, UBTF, UBXN10, UCHL1, UCK2, UFM1, UGGT2, UHRF1, UHRF2,
UNC13B, UNC13D, UNC5B, UNC5CL, UNCX, UPK1B, UPP1, UPRT, URM1, USP1, USP28, USP3, USP44, USP48, USP5, USP9X, UTF1, UTP18, UTRN, UTS2R, VANGL1, VAPA, VAV3, VCAN, VEGFC,
VIM, VPREB3, VPS11, VPS54, WASF1, WASF3, WDR37, WDR47, WDR5, WDR82, WEE1, WLS, WNT11, WNT3, WNT8A, WRAP53, WSB2, WWTR1, XIRP2, XKR4, XKR9, XRN2, YBX1, YIPF5, YPEL2,
YWHAG, YWHAQ, YWHAZ, YY1, ZBED3, ZBTB1, ZBTB16, ZBTB33, ZBTB34, ZBTB7A, ZBTB7B, ZC3H11A, ZC3HAV1, ZCCHC8, ZCCHC9, ZCRB1, ZDHHC14, ZEB2, ZFAND1, ZFAND4, ZFC3H1, ZFHX3, ZFP36L1, ZFP42, ZFP57,
ZFP64, ZFP69, ZFPM2, ZFR, ZFYVE28, ZIC1, ZIC2, ZIC4, ZIC5, ZMAT5, ZMYND8, ZNF385A, ZSCAN10, ZSCAN2, ZSWIM1

Experiment (factor, PMID, method, cell type, species): TCF3 18347094 CHIPCHIP MESC MOUSE
